# polyhydramnios

Organism: Homo sapiens
Source: Rat Genome Database disease ontology annotations
Evidence codes: EXP inferred from experiment; IAGP association of genotype and phenotype; IEP expression pattern

A placenta disease that is characterized by an excess of amniotic fluid in the amniotic sac.

Genes annotated directly (76):
- CLCNKB (chloride voltage-gated channel Kb): IAGP from ClinVar PMID:25741868
- CDK13 (cyclin dependent kinase 13): IAGP from ClinVar PMID:25741868
- FOXP4 (forkhead box P4): IAGP from ClinVar PMID:25741868
- AMER1 (APC membrane recruitment protein 1): IAGP from ClinVar PMID:19079258
- SH3BP4 (SH3 domain binding protein 4): IAGP from ClinVar PMID:25741868
- COL1A1 (collagen type I alpha 1 chain): IAGP from ClinVar PMID:12362985
- LNPEP (leucyl and cystinyl aminopeptidase): IEP PMID:1789335
- ASXL1 (ASXL transcriptional regulator 1): IAGP from ClinVar PMID:25741868
- WAPL (WAPL cohesin release factor): IAGP from ClinVar PMID:25741868
- CHAT (choline O-acetyltransferase): IAGP from ClinVar PMID:25741868
- MAP2K2 (mitogen-activated protein kinase kinase 2): IAGP from ClinVar PMID:17366577
- TPM3 (tropomyosin 3): IAGP from ClinVar PMID:25741868
- KAT6B (lysine acetyltransferase 6B): IAGP from ClinVar PMID:22265014
- CITED2 (Cbp/p300 interacting transactivator with ED-rich tail 2): IAGP from ClinVar PMID:25741868
- AARS2 (alanyl-tRNA synthetase 2, mitochondrial): IAGP from ClinVar PMID:21549344
- KLHL40 (kelch like family member 40): IAGP from ClinVar PMID:23746549
- BLTP1 (bridge-like lipid transfer protein family member 1): IAGP from ClinVar PMID:25741868
- PTPN11 (protein tyrosine phosphatase non-receptor type 11): IAGP from ClinVar PMID:11992261
- PRMT7 (protein arginine methyltransferase 7): IAGP from ClinVar PMID:25741868
- CEP290 (centrosomal protein 290): IAGP from ClinVar PMID:25741868
- SLC12A1 (solute carrier family 12 member 1): IAGP from ClinVar PMID:25741868
- ADAMTS3 (ADAM metallopeptidase with thrombospondin type 1 motif 3): IAGP from ClinVar PMID:30450763
- MYH6 (myosin heavy chain 6): IAGP from ClinVar PMID:25741868
- FGFR3 (fibroblast growth factor receptor 3): IAGP from ClinVar PMID:10053006; IAGP from ClinVar PMID:10607835; IAGP from ClinVar PMID:25741868
- PMS2 (PMS1 homolog 2, mismatch repair system component): IAGP from ClinVar PMID:21376568
- CREBBP (CREB binding lysine acetyltransferase): IAGP from ClinVar PMID:25741868
- EFTUD2 (elongation factor Tu GTP binding domain containing 2): IAGP from ClinVar PMID:24470203; IAGP from ClinVar PMID:25741868
- PUS7 (pseudouridine synthase 7): IAGP from ClinVar PMID:25741868
- CFTR (CF transmembrane conductance regulator): IAGP from ClinVar PMID:10639207; IAGP from ClinVar PMID:11186891
- ACTA1 (actin alpha 1, skeletal muscle): IAGP from ClinVar PMID:25741868
- CC2D2A (coiled-coil and C2 domain containing 2A): IAGP from ClinVar PMID:16199547
- ZC4H2 (zinc finger C4H2-type containing): IAGP from ClinVar PMID:25741868
- STXBP1 (syntaxin binding protein 1): IAGP from ClinVar PMID:23708187
- IGF2 (insulin like growth factor 2): EXP from CTD PMID:9349812
- CNTNAP1 (contactin associated protein 1): IAGP from ClinVar PMID:25741868
- SLC26A3 (solute carrier family 26 member 3): IAGP from ClinVar PMID:19861545; IAGP from ClinVar PMID:21394828; IAGP from ClinVar PMID:25741868
- KMT2D (lysine methyltransferase 2D): IAGP from ClinVar; IAGP from ClinVar PMID:20711175; IAGP from ClinVar PMID:25741868
- MYO15A (myosin XVA): IAGP from ClinVar PMID:24033266
- KCNJ1 (potassium inwardly rectifying channel subfamily J member 1): IAGP from ClinVar PMID:11318951
- FBN2 (fibrillin 2): IAGP from ClinVar PMID:28492532
- FLNA (filamin A): IAGP from ClinVar PMID:25741868
- AP4M1 (adaptor related protein complex 4 subunit mu 1): IAGP from ClinVar PMID:17576681
- PMM2 (phosphomannomutase 2): IAGP from ClinVar PMID:11156536
- GATAD2B (GATA zinc finger domain containing 2B): IAGP from ClinVar PMID:25741868
- VAC14 (VAC14 component of PIKFYVE complex): IAGP from ClinVar PMID:25741868
- CLPB (ClpB family mitochondrial disaggregase): IAGP from ClinVar PMID:16199547
- RIT1 (Ras like without CAAX 1): IAGP from ClinVar PMID:23791108
- CYP26B1 (cytochrome P450 family 26 subfamily B member 1): IAGP from ClinVar PMID:25741868
- NOTCH2 (notch receptor 2): IAGP from ClinVar PMID:25741868
- KDM5B (lysine demethylase 5B): IAGP from ClinVar PMID:25741868
- UBE3B (ubiquitin protein ligase E3B): IAGP from ClinVar PMID:25741868
- PACS1 (phosphofurin acidic cluster sorting protein 1): IAGP from ClinVar PMID:25741868
- CTSA (cathepsin A): IAGP from ClinVar PMID:15110321
- FGD1 (FYVE, RhoGEF and PH domain containing 1): IAGP from ClinVar PMID:25741868
- DNAH11 (dynein axonemal heavy chain 11): IAGP from ClinVar PMID:17576681
- NEK1 (NIMA related kinase 1): IAGP from ClinVar PMID:25741868
- PIGN (phosphatidylinositol glycan anchor biosynthesis class N): IAGP from ClinVar PMID:25741868
- MAGEL2 (MAGE family member L2): IAGP from ClinVar PMID:25473036; IAGP from ClinVar PMID:25741868
- INSR (insulin receptor): IAGP from ClinVar PMID:25741868
- SHH (sonic hedgehog signaling molecule): IAGP from ClinVar PMID:25741868
- MKS1 (MKS transition zone complex subunit 1): IAGP from ClinVar PMID:16415886
- ALG14 (ALG14 UDP-N-acetylglucosaminyltransferase subunit): IAGP from ClinVar PMID:25741868
- TMEM260 (transmembrane protein 260): IAGP from ClinVar PMID:25741868
- PIEZO1 (piezo type mechanosensitive ion channel component 1 (Er blood group)): IAGP from ClinVar; IAGP from ClinVar PMID:25741868
- ALG8 (ALG8 alpha-1,3-glucosyltransferase): IAGP from ClinVar PMID:23806237
- SOS1 (SOS Ras/Rac guanine nucleotide exchange factor 1): IAGP from ClinVar PMID:16267129; IAGP from ClinVar PMID:17143282; IAGP from ClinVar PMID:25741868
- NRAS (NRAS proto-oncogene, GTPase): IAGP from ClinVar PMID:23334668
- LZTR1 (leucine zipper like post translational regulator 1): IAGP from ClinVar PMID:24362817
- CHD7 (chromodomain helicase DNA binding protein 7): IAGP from ClinVar PMID:16155193; IAGP from ClinVar PMID:16169932; IAGP from ClinVar PMID:25741868
- NALCN (sodium leak channel, non-selective): IAGP from ClinVar PMID:25683120
- CEP120 (centrosomal protein 120): IAGP from ClinVar PMID:25251415; IAGP from ClinVar PMID:25741868
- C2CD3 (C2 domain containing 3 centriole elongation regulator): IAGP from ClinVar PMID:25741868
- HCFC1 (host cell factor C1): IAGP from ClinVar PMID:25741868
- ARFGEF1 (ARF guanine nucleotide exchange factor 1): IAGP from ClinVar PMID:25741868
- GLDN (gliomedin): IAGP from ClinVar PMID:25741868
- MAP2K1 (mitogen-activated protein kinase kinase 1): IAGP from ClinVar PMID:12370306

Genes annotated directly: IAGP from ClinVar (17):
- CHMP1A (charged multivesicular body protein 1A)
- NSD1 (nuclear receptor binding SET domain protein 1)
- XYLT1 (xylosyltransferase 1)
- PPP2R5D (protein phosphatase 2 regulatory subunit B'delta)
- RAI1 (retinoic acid induced 1)
- EP300 (EP300 lysine acetyltransferase)
- TGDS (TDP-glucose 4,6-dehydratase)
- MYRF (myelin regulatory factor)
- DNMT3A (DNA methyltransferase 3 alpha)
- SUPT5H (SPT5 homolog, DSIF elongation factor subunit)
- HIVEP2 (HIVEP zinc finger 2)
- SNRNP200 (small nuclear ribonucleoprotein U5 subunit 200)
- COL2A1 (collagen type II alpha 1 chain)
- DYRK1A (dual specificity tyrosine phosphorylation regulated kinase 1A)
- CACNA1C (calcium voltage-gated channel subunit alpha1 C)
- PIGL (phosphatidylinositol glycan anchor biosynthesis class L)
- ASXL3 (ASXL transcriptional regulator 3)

Further genes annotated to more specific terms (2):
HSPG2 STRADA

Identifier: DOID:8488
Synonyms: hydramnios
Parent terms: is a placenta disease
Child terms with annotated genes: polyhydramnios, megalencephaly, and symptomatic epilepsy (1); Kniest Like Dysplasia Lethal (1)
